TPR
Homo sapiens, miEAA, NPInter mature

microRNAs (13):
- hsa-miR-1180-3p
- hsa-miR-150-3p
- hsa-miR-202-3p
- hsa-miR-24-1-5p
- hsa-miR-24-2-5p
- hsa-miR-335-3p
- hsa-miR-33a-3p
- hsa-miR-370-3p
- hsa-miR-378a-5p
- hsa-miR-409-3p
- hsa-miR-424-3p
- hsa-miR-513b-5p
- hsa-miR-615-3p
